Organism: Mus musculus (genes given as human orthologs)
Source: Harmonizome dataset MPO Gene-Phenotype Associations
Set type: phenotype
Association: gene-phenotype associations from phenotyping studies of knockout mice
Measurement: association by various assays depending on phenotype

Genes (12):
WNK4, TGFB1, STAR, MC2R, CYP11B1, AGT, SLC4A5, SCNN1B, CYP11A1, SLC5A2, POMC, HSD11B2

Gene list: decreased circulating aldosterone level
A decreased level of aldosterone in the blood. (Human Phenotype Ontology, HP_0002924)
Link: http://www.informatics.jax.org/searches/Phat.cgi?id=MP:0002667
